dendritic cell proliferation
Mus musculus, Gene Ontology annotations

The expansion of a dendritic cell population by cell division. A dendritic cell is a cell of hematopoietic origin, typically resident in particular tissues, specialized in the uptake, processing, and transport of antigens to lymph nodes for the purpose of stimulating an immune response via T cell activation.

Identifier: GO:0044565
Parent terms: is a mononuclear cell proliferation
Aspect: biological process
Evidence codes: IGI genetic interaction

Genes annotated directly (2):
- Azi2 (5-azacytidine induced gene 2): acts upstream of or within, IGI with Tbk1 PMID:23610142
- Tbk1 (TANK-binding kinase 1): acts upstream of or within, IGI with Azi2 PMID:23610142
